# Entorhinal area, medial part, dorsal zone, layer 4

Organism: Mus musculus
Source: Enrichr library Allen Brain Atlas
Set type: genes expressed above or below the brain average in a brain structure
Resource: http://www.brain-map.org/

Up-regulated or higher (301):
Aacs, Abca6, Abca8b, Dcc, Abhd14b, Acot1, Acvr1b, Adam17, Adcy8, Adgrg2, Afdn, Agbl4, Akirin1, Alg6, Ambra1, Anapc7, Angpt1, Angptl7, Anxa7, Ap1g1, Apbb1, Arf4, Arhgap26, Arid4b, Arl11,
Arsb, Arx, Atp10a, Atp13a1, Atp6v1e2, Barx2, Birc2, Bmal2, Bmp3, Bmp4, Bnip1, Bnip3l, Brd7, Brd9, C1ORF116, C4ORF33, C6ORF141, Cadm2, Cbln4, Ccdc148, Ccdc86, Ccl19, Ccn2, Ccnh, Cd44,
Cd68, Cdc25b, Cdh10, Cdh2, Cdh20, Cdrt4, Cenpt, Cep55, Cfap52, Chek1, Chmp1a, Ckap2, Clca1, Cldn1, Cmbl, Cnnm3, Cobll1, Colgalt1, Commd4, Cpsf4, Cpt1c, Creb3, Crk, Csf3r, Ctsg,
Cxcr4, Ahrr, Dab2ip, Dbnl, Dbt, Dct, Ddx25, Ddx54, Dgcr2, Dnaja1, Dppa2, Dsc3, Dsg2, Edar, Eeig1, Eny2, Epha3, Erap1, Esrp1, Ess2, Exph5, Fancg, Fbf1, Fbln2, Fbrs,
Fdft1, Fem1a, Ferd3l, Fetub, Fgf2, Fgr, FLJ22184, Fn1, Foxd3, Foxp4, Fyb2, Fzr1, Gabpb2, Gal3st3, Gmip, Gmpr2, Gng12, Gosr1, Gpcpd1, Gpd2, Gpkow, Gpr12, Gpr61, Grm2, Gtf3c1,
Hand1, Hectd2, Hic1, Hs6st3, Hsd17b6, Hsd3b1, Htr1a, Ifne, Ift172, Igfbp5, Il1rapl2, Irx6, Jag2, Kat14, KIAA1804, Kif15, Klf5, L3mbtl3, Lama3, Larp1, Lhfpl1, Lhx2, Lima1, Lix1, Llgl2,
Lpcat3, Lrfn4, Lrwd1, Ltn1, Maco1, Macrod2, Man2b1, Mcm7, Mdfic, Megf8, Men1, Hgf, Mkln1, Mob1a, Mogs, Mov10l1, Mrpl37, Mtbp, Mucl3, Mybpc1, Nacc1, Necab1, Nfu1, Noazfp, Nr4a2,
Nrp1, Ntsr1, Nudcd3, Os9, Otol1, Parp14, Patz1, Pawr, Pcdhb12, Pcf11, Pitx2, Plch1, Plxdc2, Podnl1, Polr1h, Polr2c, Polr3h, Ppp1r15b, Ppp1r3b, Ppp4r3b, Ppp6c, Prlhr, Prpf38a, Psd3, Psmc3,
Ptcra, Ptf1a, Pth2r, Ptpn6, Ptprk, Ptx3, Pxmp2, Rbck1, Rbfa, Rbm15b, Rce1, Rgs3, Riok3, Rnft2, Ros1, Rps6ka4, Rundc3b, Rusc2, Rxfp1, Rxrb, Samd7, Sars2, Satb1, Scn11a, Scn4a,
Scnn1a, Sec16a, Sema3c, Sfxn3, Sh3bp1, Siglecg, Sinhcaf, Slc10a7, Slc17a5, Slc1a2, Slc30a4, Slc30a7, Slc49a4, Snx5, Spata24, Spink5, Sprr1a, Spry1, Srms, Srp14, Ssr4, Ssu72, St3gal1, Stag1, Stard6,
Stub1, Taf9, Tceal5, Tex264, Tfpt, Tgfb3, Tgfbrap1, Timd4, Timm8b, Tmem100, Tmem229a, Tmem38a, Tmem44, Tmlhe, Tmub2, Tnfaip8l3, Tnpo3, Tpd52, Trib2, Trpc4ap, Trpc5, Trps1, Trpv6, Tut1, Txndc15,
Ube2q1, Ubiad1, Uncx, Ush1c, Usp10, Usp36, Vamp2, Vkorc1, Vmo1, Vps37a, Vps50, Vta1, Wars1, Wdr33, Wdr43, Wwox, Yju2, Yme1l1, Zbtb33, Zc3h14, Zdhhc21, Zfp366, Zfp593, Zfp64, Zfp655,
ZNF648

Down-regulated or lower (300):
Abhd4, Acrv1, Acyp2, Adcyap1, Adgrf5, Adhfe1, Alox12, Amtn, Angpt4, Angptl4, Angptl6, Ankfn1, Ano1, Anxa1, Ap2a1, Arrdc5, Atp8b3, Axin1, B3galt5, Best1, C12ORF50, C14ORF119, C15ORF26, C16ORF52, C16ORF58,
C17ORF67, C17ORF99, C1ORF234, C20ORF141, C3ORF20, C6ORF118, C6ORF163, C6ORF201, Cacna1c, Ccdc127, Ccl11, Cd14, Cd82, Cdc37l1, Cdr2, Chrna3, Chrne, Clca2, Cldn12, Clec14a, Clec5a, Cma1, Cmtm8, Colec11, Cpsf1,
Crebzf, Cryba2, Gip, Ctnnal1, Cwc15, Dclre1b, Dcp1b, Dcst1, Ddc, Ddx19b, Ddx52, Dek, Dhrs13, Dhrs7c, Diaph3, Dlec1, Dnaaf19, Dnajc5b, Dnmt3b, Dse, Dydc2, Dync1h1, Dynlt2b, Efhc2, Ehd2,
Enkur, Epo, Eras, Ermp1, Exoc6, FAM127A, Fam169a, Fam3b, Fastkd3, Fbxo28, Fbxo5, Fcamr, Fibp, Fkbp9, Frs3, Ftmt, Fxyd4, Gipc2, Gja8, Glb1l, Glp1r, Glyat, Gml, Gng7, Golgb1,
Golph3l, Gp2, Gpat3, Gpn3, Gpx2, Greb1, Grm6, Gstcd, Gtsf1l, Guca1a, H1f3, H1f8, H3c8, Hapln2, Haus1, Hcn3, Htr2b, Hydin, Idh2, Ier3ip1, Il22ra1, Il36g, Immt, Impg2, Iqcj,
Isl1, Itga3, Itga9, Itgal, Itgav, Itih5, Itm2a, Itpkb, Kcne3, Kcnj16, Kcnk16, Klf1, Kyat1, Lamp2, Ldlr, Lingo4, Lipf, LOC100132146, Lonp2, Lrig1, Lrp2bp, Lrrc20, Lrrtm2, Ly75, Map3k10,
Marchf3, Meox2, Mep1b, Mid1, Mmel1, Mmp7, Mrps18c, Mst1, Musk, Mxra8, Myl12b, Nadsyn1, Ncoa4, Nfatc1, Nlrp12, Nodal, Nog, Nop10, Nrip2, Or13g1, Or2ag1, Or2b11, Ostc, Otof, Pabpc4l,
Padi2, Palb2, Papln, Parn, Pax2, Pbx3, Pcbd1, Pcolce2, Pcsk6, Pde7a, Penk, Phactr4, Pigx, Pik3r4, Pkn2, Pknox1, Plaat1, Plcb4, Plce1, Pld5, Plekhg6, Plekhh2, Plin3, Plod1, Plp2,
Pola1, Postn, Ppil3, Ppm1n, Ppp1r27, Ppp1r3f, Ppp4r1, Ppy, Prdm14, Prpsap2, Psmg2, Pstpip2, Ptbp2, Pttg1ip, Ptx4, Pym1, Rab13, Rab3il1, Rarres2, Rasip1, Rasl11a, Rbbp6, Rhoc, Rnf133, Rnf152,
Rnf216, Rpe65, Rrm2b, Rspo1, Scaper, Scg2, Scrt2, Sfr1, Shroom1, Sigirr, Slc23a3, Slc25a34, Slc26a5, Slc30a10, Slc35a3, Slc35e1, Slc35f2, Slc4a9, Slc5a12, Slc5a8, Slc5a9, Smad9, Spesp1, Srd5a2, Srebf1,
Srpk3, Stoml2, Sufu, Sulf1, Syt15, Tas1r3, TAS2R16, Tasp1, Tbc1d23, Tchp, Tcp11x2, Teddm1a, Tex13b, Tfap4, Tjp3, Tkt, Tm9sf4, Tmem196, Tmem47, Tmem67, Tnfsf14, Trim9, Trip6, Trmu, Trnt1,
Trpm3, Tspan7, Ttll12, Txndc8, Ufc1, Uqcrc2, Uts2, Vcl, Vps4b, Vwa5a, Vwf, Wdfy4, Zbtb5, Zfand2b, Zfhx3, Zfhx4, Zfp182, Zfp276, Zfp423, Zfx, ZNF205, ZNF35, Znrf4, Zscan10, Zswim5
